GO term: pentameric IgM immunoglobulin complex
Species: Gallus gallus
Database: Gene Ontology annotations
Description: A circulating form of IgM consisting of a pentamer of IgM core units with a single J chain polypeptide.
Identifier: GO:0071756
Synonyms: pentameric IgM antibody
Parent terms: is a IgM immunoglobulin complex, circulating
Aspect: cellular component
Evidence codes: IBA biological aspect of ancestor; IEA electronic annotation

Genes annotated directly (1):
- JCHAIN (joining chain of multimeric IgA and IgM): part of, IBA; IEA
